# Mitophagy

Organism: Danio rerio
Source: FishEnrichr library KEGG 2019
Set type: genes taking part in a curated pathway

Genes (82):
csnk2b, src, eif2ak3, rras, tbc1d17, sqstm1, kras, gabarapa, rhot1b, mapk8a, mitfa, rhot1a, pgam5, optn, fundc1, atf4b, rhot2, bcl2l1, zgc:55558, csnk2a2b, mitfb, foxo3b, nbr1b, tomm7, hrasb,
fundc2, gabarapl2, zgc:100918, tp53, bcl2l13, csnk2a2a, csnk2a1, mapk9, atf4a, zgc:73226, tbk1, atg9a, tfeb, rab7b, ambra1a, bnip3lb, mapk8b, rab7a, nbr1a, rela, bnip3, tax1bp1a, mfn2, atg9b, ulk1b,
bnip3la, becn1, usp8, pink1, foxo3a, hif1ab, tfe3b, csnk2a4, tfe3a, hrasa, prkn, tbc1d15, calcoco2, nras, mrasa, bnip4, gabarapb, usp30, ulk1a, rras2, tax1bp1b, e2f1, ambra1b, fis1, jun,
atg5, mfn1b, sp1, mrasb, mapk10, zgc:86598, cited2
